Set: viral infectious disease
Species: Homo sapiens
Database: Harmonizome dataset DISEASES Text-mining Gene-Disease Association Evidence Scores
Description: A disease by infectious agent that results_in infection, has_material_basis_in Viruses. (Human Disease Ontology, DOID_934)
Set type: disease
Association: gene-disease associations from automated text-mining of biomedical literature
Measurement: association by text-mining

Genes (1642):
CD4, HBE1, CCR5, IFNA1, ERVW-1, IFNL3, IFNA2, CD79A, CARTPT, IL2, GOT1, GOT2, HLA-B, RIGI, TNF, HAS1, ALB, TAT, HLA-A, IRF3, CDSN, RAF1, AFP, APOBEC3G, B2M,
MX1, CXCL10, DPT, HLA-C, CD38, TLR3, CCL3, TLR7, F2, KRAS, IRF7, IL6, F8, CD209, ACKR1, PRF1, CCR2, ACTG1, IL1B, CSF2, IFNA17, IFNB1, MAVS, IL10, ALPP,
ALPG, ALPL, STAT1, GGT1, CD80, CD27, CD69, ACE2, SH2D1A, IL7R, CXCL12, B3GAT1, LGALS7, CRP, TRIM5, IFNA21, CD86, GYPC, SOS1, FBL, FTH1, ACOT1, FTL, IL4, AGPS,
FBLL1, FOXP3, TLR9, CD46, CCL5, ISG20, CD40, IL2RA, CCL2, CXCR4, TLR2, FASLG, GZMB, CD19, CXCL9, CD40LG, ISG15, SRY, NCAM1, CCR7, ICAM1, PVR, ERAS, CCL4, PRNT,
DHX9, SH2D3A, TGFB1, LAMP1, OAS1, CYB5R3, ATAD2, BST2, TP53, FURIN, GGT2P, ITPA, SH2D3C, EXTL3, FYB1, CCR3, KIR3DL1, IFNAR2, CD81, GLB1, TRIM37, TF, SRSF1, RNASEL, CLEC4M,
PDGFB, IFNAR1, CD68, KIR2DL2, NCR1, IRF1, CCL3L1, NELFCD, MYD88, IL7, CD34, CACNA2D4, H1-1, LAMTOR5, PDLIM7, TLR4, DUSP3, SAG, IFNG, CD276, MBP, IGHV3-30, CXCR3, CD83, EIF2S1,
HLA-E, KLRC1, IDO1, HLA-DRB1, INS, CCNT1, RNASEH2A, F9, AKR1B1, ADA, MX2, ICAM3, TLR8, STAT2, LCK, CCL13, TSPO, CPSF4, PER1, NTPCR, IFIT1, F3, DDX19B, TOP3A, TNFRSF1B,
AKR1C2, CTLA4, KLRK1, IL1A, PPIA, GP2, TNFRSF1A, SEM1, IFNL1, CASP3, CARD17P, HFE, LTA, HP, HPR, LTF, SFTPD, TNFSF10, GPR15, LEP, CYP3A4, BOC, AGAP3, CD58, CCL4L1,
CXCL8, TFRC, JUN, PDE6D, CCL4L2, SAMHD1, POMC, PROS1, IL15, PSIP1, DHFR, PBRM1, CR1, C4A, KLRB1, REXO1L1P, AURKA, CXCR5, IVD, NECTIN1, IFITM3, MID2, SOCS3, LYZ, HCK,
CYP2B6, PRRC2A, DTYMK, NAV2, HLA-DRB4, ITGAM, GSTA2, IFNL2, GSTA1, GZMA, KLRD1, CDK9, ERF, GSTA3, UNC93B1, CLTC, GSTA4, MXD4, ITGA4, HLA-DRB5, HAMP, OASL, POLI, MAPK1, MMUT,
CD244, CA4, DUT, HSPA4, VIL1, IL18, VCAM1, CD5, OR4F29, PPIG, XPO1, TIMP1, DMBT1, IFI27, CASP8, RALA, TRAC, SOD2, DNAJC28, GUK1, FN1, EPO, TBX21, HLA-DOB, NUP153,
CCR8, IFIT2, CXCL11, CD70, PI3, CMKLR2, LIG3, CX3CR1, STAT3, HLA-DPB1, HLA-DPA1, ITGAL, TSG101, OR10K2, IFIT5, CCR1, PNPLA3, BCL6, TBK1, ACTB, TLR5, AKT1, SERPINA5, THY1, MCM8,
GPX1, CYP2D6, ANXA5, KLRC2, OAS2, MPIG6B, CXCR6, CALR, SERPINH1, ABCB1, GPX4, TMBIM4, SLC5A5, DCK, IGF1, USP18, VRK2, GPX5, RNGTT, AICDA, HCFC1, CWC15, HLA-G, HLA-DQA1, DAXX,
RNMT, TRIM22, CYP2D7, PLP2, APOA1, CD1D, NFKBIA, HLA-DQB3, STING1, BATF2, DNAH8, FGL2, TRIM25, IGHV3-9, SLAMF1, MRC1, CD44, LAG3, ABO, OAT, SRC, MGAM, KRT18, CANX, WDFY2,
SLPI, KIR2DL3, TOX4, GNLY, CPSF1, FLNA, EIF2AK2, TTR, UNG, SEPSECS, VPS4A, CCL8, PER2, DNTT, GRSF1, LIG1, VRK1, THPO, ACE, GPANK1, MMP9, CSF3, IFNGR1, RNASE1, DHPS,
OAS3, IL21, IL31RA, VWF, GAPDH, SELL, SERPINC1, VRK3, IRF9, NPTN, WARS1, CSPG5, CLEC10A, RAG2, TNFSF9, IL10RB, CENPV, TXN, TMPRSS11D, CD8A, GC, IL1RN, MLANA, PIK3C2A, HLA-DMA,
CREM, IFITM1, CD163, IL17A, IARS1, TOP1, TICAM2, TNFSF13B, HSF4, AHR, CPSF3, CAT, CSN1S1, HVCN1, TICAM1, CCL19, MRAP, APOB, JAK1, TMPRSS2, CABIN1, H1-5, CREB1, ADSS2, PIDD1,
BCO1, NAV3, FICD, IKBKE, IL16, KHSRP, MBL2, MMP2, IFNA4, FYN, CTRL, NACA, PTPRC, NDUFS4, C3, TRAF3, CD55, CR2, REL, IL3, FCGR1A, CDA, CLEC3A, KIR2DL1, NGF,
PCNA, FBXO17, NHS, RNF135, CD1C, CLEC2B, SELE, LTV1, PPP2R3B, DICER1, KLRF1, IFNA13, BAX, KLRG1, CD2, KNTC1, GET4, PDCD1, NTSR1, AZI2, CD160, CYP2E1, DCT, FGF2, EZR,
NDUFS3, MOGS, ARHGEF1, FGD1, RNF125, HSPD1, STAB2, CD8B, RALGAPA1, EED, NLRP3, TNFRSF18, CYP1A2, WAPL, TRAF6, DDN, CCR6, CAV2, NDUFS7, CXCL13, NLRX1, IFI44, DHDH, GUSB, CLEC5A,
BTK, SOCS1, GFAP, IFNA8, CD7, PAK2, SLC25A18, CXCL3, PTH, PRKN, BCL2L1, SELENOS, MTCH2, APOH, THBD, HBZ, GPT, IRF6, PLG, NBPF10, ITGAE, PNP, MTOR, ACP3, NSG2,
SST, APOE, NR3C1, IL12RB1, VDR, BIN2, METTL13, PER3, C21orf91, CXCR2, AGO1, HMGB1, GYPE, MPO, APOLD1, CST3, ALLC, TNFRSF14, C5AR1, SLC4A1, SLC50A1, TLR1, RNASET2, TIA1, KMT2A,
DECR1, AHSG, ZHX2, AHCY, IRAK4, KIR3DL2, SH3BP5, LGALS9, MICA, DHX58, PRODH, CPZ, LIG4, ACSM4, DPP4, APOBEC3B, PTGS2, NUCLEOLIN, IL12B, CDR1, CD28, IL10RA, MNT, IRF2, APOBEC3H,
CYP2C9, RNF19B, CYP51A1, NFIA, MAPK8, CNTN2, PML, CUTA, CUL5, CNR1, TAC1, SPAG9, ZNF17, CAMKV, RELA, MAGEA3, NT5C, EIF4E, TYK2, SERPINB1, NXT1, FBLIM1, ENGASE, PPT1, EPS15,
PMEL, PAK1, HBA2, APLNR, EIF2AK4, PIGR, LDLR, ASGR1, GCN1, LAP3, CXCL1, PRTN3, CDR2, SP100, MICB, RANBP2, SLC28A2, CDCP2, SCARB2, CASP9, KLHL2, CDKN2A, CCL21, TAPBP, IL22,
TCHH, VCP, FCGR2A, BORA, CTSB, S100A9, CSF2RA, FCGR3A, IL5, OR10T2, NAV1, PRSS21, IMPDH1, IFNA6, STPG1, CD48, ASGR2, MIA2, HEXIM1, PPARG, SKAP2, HCRT, DNA2, FOS, CCL20,
ADAR, NXF1, TNFRSF4, EOMES, ENAM, HLA-DQB1, SARS1, TJP1, MIR223, CPD, IDH2, HADH, PARP1, OCLN, NOS2, PCSK7, MB, GAD2, TYR, BEGAIN, CLDN1, CLEC4C, PLAU, LARGE1, IL13,
MED12, CP, JAK2, IGLV3-19, OR10K1, SCNN1D, TANK, CIITA, PPBPP1, CCR4, POLR2L, RRM1, TG, DDB1, BIN3, GP5, REV3L, PIAS1, ITGA2, CFP, NFU1, HSPA8, HDAC11, POLR1H, TMEM51,
TPO, VEGFA, SLC10A1, WIPF2, BANF1, CLEC4A, ACOT7, H2AC20, H2AC18, H2AC19, ZNF175, HSP90AA1, USH2A, UROD, MMP1, IGHV1-69, PKN1, P4HB, IL2RG, BCHE, HSP90B1, STAU1, TK1, MUC1, BEAN1,
GLUL, ZC3HAV1, NDUFB9, SEBOX, PDPN, GSTM1, CD59, F5, CAND2, MYC, NT5E, SCARB1, TMEM11, PTPRD, GRAP2, OPRM1, F7, CCL1, HERC5, FCN2, IFI6, ACKR5, SP6, PPBP, UGT1A1,
NFAT5, HMGA2, IFIT3, ERV3-1, FAM169A, SYCE3, POLR3GL, HAVCR2, HMOX1, ANK1, PTPN12, XPR1, WRAP73, PPP1R15A, CXCR1, NFIB, GATA3, MTTP, VIP, HBA1, PRIM1, CD274, GPC3, CYP2A6, HRAS,
VASP, CISH, CD22, EBF1, RSAD2, RPAIN, CD247, DCLK3, DDI1, SP1, CA10, TIMP2, BECN1, KRT7, DAG1, CAMP, NFIC, KLK11, RGPD3, DYNLRB1, KCTD9, ETV1, CD82, PTPN11, RGMA,
STRBP, CD36, NEU2, PLAT, GSR, ANAPC4, YY1, GRB2, GML, TMC6, FUT4, TNPO3, KLK3, AGO2, CD200, IGFBP3, VWCE, F12, FRY, DYNLT1, DOCK8, IGHV1-3, TTC24, HS3ST5, EIF3L,
RFPL3, ZNF233, NUP35, CREBBP, SHMT1, DBT, PENK, IDH1, PABPC1, ELANE, ANXA2, CCL7, SELPLG, CALM3, CTSC, FKBP4, ACTA1, CALM2, THEM4, CDK1, RER1, NPS, GOLPH3, LY96, SREBF1,
SLC35A2, HDAC9, DROSHA, APOBEC3A, CALM1, DEFB1, SELP, LSM2, TWF2, GNB1, CDC42, FADD, CCRL2, LRRC23, DCTN6, FAM157A, CBY2, KDELR2, WDR33, NAA30, COMMD9, SEPTIN2, TMSB10, ST6GAL1, SPP1,
ERVFRD-1, ATG5, ATP6AP1, NFIX, MGP, ITGB3, SPSB1, CDH5, CCL11, SERPINA7, PIGN, TUBE1, SPIB, BCL2L11, CX3CL1, PARD3B, CLDN7, MIR146A, COLQ, PIK3R2, KDR, HNRNPA1, GLRX, KAT2B, KIR2DS4,
DCPS, PRKDC, S100B, EIF4B, CST4, TERT, VPS13D, G3BP1, TIPARP, CBLL1, BDNF, CTSD, B3GNT3, PIGA, THUMPD1, WNT10A, NDUFB8, PDIA3, LY75, GOLIM4, IFNGR2, ADK, NDUFS2, ANPEP, MTNAP1,
METTL9, CHRFAM7A, SERPINB6, LPO, CYGB, TYMS, PPP1R14A, SIK1, LAX1, ARG1, COG2, KIF1B, PTMS, RHD, ICOS, SLC40A1, IL32, MIF, SMUG1, KHDRBS1, ATF6, NECTIN2, TES, IL18BP, CYP2R1,
PACS1, NANP, IGHV4-39, MPL, PCSK6, FBXO32, MMP11, SP8, NOTCH1, GTF2A2, YY2, CEP104, HLA-DRA, OPRK1, SULT2A1, NSD2, CTSL, G6PD, CYLC1, KRT36, SHKBP1, CD52, TBP, THEM5, HSPG2,
RSPO1, MDM2, TTC39A, CDKN1A, LATS1, CALB1, LILRB1, XIAP, CAV1, LAMP3, MADCAM1, WDR11, SLC10A3, CFB, STAT6, KRT8, RFXANK, PCLAF, UGT1A6, HDAC1, INVS, PTPN3, HGS, TUBA1A, OR10R2,
BCL2, BCR, AVP, CD74, H2BC7, H2BC4, MUC5B, ERBB2, CAPRIN1, RXRA, ACOT8, TGFBRAP1, BZW1, ANAPC5, CEACAM1, SON, NR0B1, EPCAM, NEU4, WASF1, DEFB4A, SLC28A3, NAA38, JPT1, CLNK,
HLA-DQA2, CA6, MSN, HPX, C1R, CORT, CASP5, RAC3, TRAFD1, TCF3, AGA, XBP1, USP7, ACCS, CXCL2, PNMT, RAC1, PPARA, PPP6R3, MMP10, DGAT2L6, KLC2, MARS1, CRH, HADHB,
RAG1, GLS2, FCGRT, ATP2C1, FEZ1, RAE1, ZNF79, IRAK1, GH2, NDUFA5, IFNE, TP63, NECTIN4, PPP1R12A, AMD1, YME1L1, SERPINE1, NR1I2, FLT1, GYPA, ARPP21, EGFR, MED25, FPR1, REN,
ATM, XRN1, ICAM2, DLL1, LRPAP1, ADAMTS13, HAND1, BAG3, LGALS3, PSMB10, APOBEC3C, LGALS4, SLAMF6, TKFC, MAP2, CCL22, H2BC26, CXADR, PIWIL1, DGCR8, OR6B2, A2M, DNAJB1, DDX56, H2BC18,
ACOT13, OR2B6, TUB, SLC2A1, H2BC1, ADAMTS2, H2BC5, H2BC9, KLRC3, FOLH1, TNFSF4, ANOS1, FCAR, MEGF6, RIDA, GPX8, TRIM21, MOG, SPIRE1, TBKBP1, LBP, ILF3, ARF1, FLG, SMAD3,
SHBG, ART5, TACR1, LGALS3BP, IMPDH2, GBP1, CFAP74, CPT1A, CTSS, MAPK14, SYK, IVL, SDC1, RAB2A, ADSL, HNRNPM, CCNK, IFNA5, IFI30, IRF8, IL4R, ARRB1, CYP4B1, MAG, CD33,
H2BC21, DEPDC5, CFD, HTN3, GTPBP6, SAA1, NGFR, PIN1, EIF2AK3, IRF4, TADA1, NBPF8, LSM1, COX5A, PRAMEF6, LPA, DPYD, CARD9, PHB2, SEPTIN4, PCBP2, CYP20A1, DYNLL1, GRN, PAX5,
PDZD8, MIMS2, FAM20C, TSKU, SLCO1B1, POLN, PLA2G1B, TRIM23, TMPRSS4, HBB, IL17C, IL6R, PRL, BTLA, RAN, BSN, POU2F1, CLEC2D, AKAP13, SH2D1B, ARMC10, LSM3, DDX6, DCLRE1C, A4GALT,
LAIR2, PSMA7, HES2, GPR160, MAPT, TSNAX, SRCIN1, NRP1, IFIH1, MARCKSL1, SIX2, MIR21, SERPINB8, ECI2, STYK1, TRIM38, PLA2G6, SLC29A1, AP3D1, OSTC, RNF39, EIF4G1, ZNF239, PPP1R11, MAGIX,
ST13, MMD, TFCP2, RBPMS, MTHFR, RDX, SYP, PFN1, MBTPS1, FCGR2C, TTK, DLEC1, LSM5, FOXM1, PPM1M, TXNDC17, SSC5D, TSLP, GHRH, PFN2, ATR, BCKDHB, GH1, GHRL, CASP7,
HES4, PROK2, KLRA1P, SLC22A2, FGF1, FASN, RETREG1, CELA3B, CD200R1, S100A8, CBARP, POLG, FAM131C, HDAC2, RAET1E, ZNF35, PLCG1, FUT2, ATP12A, KLC3, ATP4A, FBN2, MMP14, UCKL1, SRF,
OTUB1, CD99, KIF5B, TM9SF2, C6orf120, EEF1B2, SLC15A4, VAV1, MRPL58, APOC3, FAU, MDK, GCNT2, HSPB7, TGM4, TGOLN2, PTS, LBR, CASP6, UCK1, ITGA2B, TDP2, KRT19, SLC47A1, TFR2,
SLC1A3, AKR7A2, EIF3F, NONO, GSS, GTF3C1, LALBA, CXCL5, DDRGK1, TMEM50A, SLC35E2B, GPR173, SIKE1, CWC25, TMPRSS13, ZBTB48, NDUFAB1, FBXL20, SLC7A11, C1QBP, CYP2C19, BDKRB1, RETN, MCAT, CDCA2,
CD3D, LSM14A, INA, BAD, SHPK, SMTNL1, HSPA5, RAB1A, EXOC3, DAND5, TAP2, CD63, RPL10AP3, HLA-DQB2, SERPINA2, IGFBP2, NDUFA6, JAK3, TLR6, RGMB, GBP5, TPT1, NCR3, PTPA, SCAI,
LPL, CARD16, PI4KB, HSD17B10, FAS, FKBP9, TTC34, IL23A, PPARD, MANEA, RAB8A, FAM215A, FKBP7, TBCE, FBXL15, HSD11B2, MS4A2, HBD, PSMB9, HAL, CES1, ANGPT2, LY6G6C, MCTP1, HEXIM2,
DUSP13B, FABP3, ATG7, OMA1, M6PR, MAZ, CADM1, DNMT1, EGR1, CDK2, PGLYRP1, UBA1, BGLAP, ERN1, DGKH, HSPA9, STAT4, CDK11A, SEPTIN1, PSG2, LAIR1, FKBP3, PTBP1, GET3, ARL14,
NMT1, RCN2, AQP4, TPH1, PPP2CA, CYCS, CD24, SDC2, DNMT3B, PFN4, BIRC3, L3MBTL1, KIR2DL4, MRPS7, OR2Y1, ALOX5, CTNNB1, UPRT, CBS, ACAP3, PLA2G7, RAPH1, SERPINB3, TMPO, SUMF2,
ATG12, LRSAM1, GOT1L1, NAA20, PCF11, GGTA1P, CCND1, UQCC3, GSN, FKBP1B, P4HTM, NAAA, SERPIND1, SCN10A, RBM23, MLXIPL, SLC1A2, PTPN13, SOCS2, FKBP6, PCP2, DCTD, LCN2, LACTB, CNOT2,
ABCB4, PRIMA1, PPP1CA, LARS1, DCSTAMP, THAP3, RPS29, C6, AVIL, KLHDC10, PGRMC1, G3BP2, IL18R1, SIRPA, ROBO4, IL12RB2, SERPINF2, CHAD, CCL27, CORO1A, PLCE1, DEDD, CLEC6A, ENSA, POLR2A,
CLEC4E, VEZF1, RAB18, CYS1, SERF1A, SERF1B, CUL3, MLN, ANGPT1, HPSE2, FLG2, CYP3A5, XYLT1, PITX1, MPLKIP, EHF, KLK6, MARCHF8, NKAIN2, FBXO42, CPB2, PLCH2, ROBO1, BLOC1S5, KLK12,
FEV, ESPN, SCN3A, MMP24, GP6, PAM, ALS2, GYG1, MAP6, DARS1, ST6GALNAC1, FCHSD2, PROS2P, SCN8A, MTUS1, BHLHE22, CS, AHRR, EIF3M, INTS8, ZC3HC1, UBE2S, IKBKG, CPSF2, TPP2,
DSTN, AMFR, ADH5, RPS19BP1, AIFM1, MMP15, PEX2, ALAD, CREB3L3, MYL3, IFNA7, DNAJC15, SNRNP40, EVC, EPB41, CDIPT, IGF2-AS, UBR4, FXYD1, ACRBP, POU3F4, ZP2, DFFB, RICTOR, VAPA,
TGM3, UAP1, NEDD4, UCK2, EIF6, NMI, DSC1, FRS2, CHST11, CACNA1B, EIF5A, GGCT, NUCKS1, TARM1, CLMP, CPA1, LEMD1, ALYREF, ACAP2, MMP16, MS4A1, CHAT, SPRED1, C1QB, HEXA,
HNRNPC, KPNA3, LDHC, RAB25, IPO5, MIPEP, LIFR, PFN3, SS18, PSMB4, PCDH8, WEE2, BLK, NCBP2, MED15, PSG5, PLCB3, CARD8, POU3F2, XYLT2, CASP14, IRAK2, B3GAT2, SLURP1, DERA,
RPS6KA3, PAK6, CSNK2B, FES, GPHN, ELAVL2, DEFA1B, DEFA1, MIB2, TNFSF8, TMPRSS11E, SCG5, MTDH, VGF, YJU2B, USF2, PHF1, LMLN, GLIPR2, PEX14, DCN, CLEC4G, CCL17, IMMT, BLOC1S3,
TNFRSF19, IL2RB, SAA2, RASGRF1, NAGS, S100A10, SEPTIN7P2, SLCO4C1, GLYAT, NOTO, ASPSCR1, CSF2RB, WDHD1, ZNF354B, RBPJ, AATF, PARG
